Transcription factor: ZNF732 (zinc finger protein 732)
Species: Homo sapiens
Database: ChEA3 tissue library, innate immunity
Content: genes co-expressed with the factor in samples of this tissue

Co-expressed genes (300):
C4orf50, S100G, SNRPEP7, MTATP6P23, MTCO1P23, MTCO2P23, DYNLL1P7, SLC25A6P3, RP11-351O1.4, RP11-349G13.1, HMGB3P6, ZNF736P9Y, SPTLC1P5, CTB-88F18.4, RP11-707G14.8, AC114755.7, RP11-746M1.8, RP11-134E15.1, RP11-585F1.8, RP11-5G18.2, RP11-278L15.7, RP5-961K14.1, TRGVB, GAPDHP45, HNRNPA1P70,
RP11-507K13.6, DUTP2, RP11-368P15.1, OSTCP6, RP11-252I14.2, RP11-413E1.2, CTD-3105H18.4, RPL7P46, AC138645.1, CDC20, RP11-361F15.5, PSMA2P3, RP11-120J4.1, L34079.2, RP1-34B20.4, AC013267.1, NDUFA9P1, ZNF550, PCNPP1, BCAS2P1, HMGB2, IRX4, RP1-209B5.2, CTD-3107M8.2, RP13-383K5.4,
RP3-401D24.1, NLRP5, ST13P11, CCNB2P1, HNRNPA1P61, KIF20A, ACTBP12, RP11-113K21.1, DPPA2, CBY3, RP11-139K1.2, GAPDHS, RP11-799D4.1, RP1-28C20.1, RP5-1049G16.4, RPSAP57, AC009120.3, CHCHD2P11, CTC-281F24.2, HMGN2P32, MEAK7, RP1-181J22.1, RP11-490D19.8, HMGB2P1, TCEAL6,
KIF24, SNRPGP18, AC002069.5, RPL23AP63, ATP8B5P, ZNF890P, ACP6, AMY1B, DEPDC1B, MC5R, AMY1A, CTD-2518G19.1, RP11-3L10.3, ETAA1, CIDEC, AC025750.5, RP11-79P5.3, RP11-522B15.6, MOCS3, AC104843.3, RP1-232L24.4, RP11-26H16.1, ARSF, CTD-3105H18.14, TTLL2,
PGAM1P10, UNC5CL, PPME1, PTTG3P, RPS24P6, TCTN2, ZNF723, RPL7P33, PRDM6, HMGB1P1, ARL4AP2, HNRNPA1P2, RP11-46A10.8, AC093106.4, ANAPC1P1, NPM1P12, RNF26, GAL3ST1, AKR7L, TRIM37, HNRNPA1P37, TROAP, IFITM9P, RP11-343C2.9, RP11-420H19.3,
COX7B2, ZNF625, RP11-509M23.1, KIF4A, CENPE, RP11-1396O13.2, GAPDHP20, RP11-467I20.3, PPIAP32, RP11-40H20.5, AC254944.1, WDR45BP1, SCGB1A1, KRT17P7, SLC35G2, RP11-430C7.2, STMN1, FBLN2, ESF1, ARHGAP19, SSX1, UBE2CP2, PALM2AKAP2, ODF2, SLC4A1APP1,
GAPDHP23, RP11-475E11.2, AC243945.1, ATP6V1E1P1, RP11-347C18.1, RP11-119H12.1, ENPP7P1, ARHGAP32, PTTG1, RP11-506B6.7, SLC4A10, H3C4, RBMX, TM2D1, PHB1P21, PCDHB9, KRT17P5, CRB3, AC013470.6, CCNB2, FAM234B, AC243687.1, SNW1, GOT1, SCMH1,
RP11-462L8.2, KLHL8, NUDCD3, FRG1GP, HNRNPA1P71, SLC7A5P2, MTUS2, DDX50P2, ADAM20, ZNF845, RP4-612B15.2, FBXO21, DCP1B, RTBDN, RP11-156P1.2, GRIP1, LRP6, CTD-2290C23.1, BNIP3P1, COPS8, NUDCD2, ZDBF2, HSBP1, ZNF3, HNRNPH2,
PSAT1P1, RNF8, CFAP300, GSTA4, TTLL7, BBS2, LAPTM4B, NPFFR2, SPDYE20P, ZNF45, CECR2, ZNF292, CRNKL1, KIFC1, ZDHHC8BP, TSPYL4, NUCLEOLIN, RP5-1147A1.1, ATP5MFP6, TRIP13, RPL21P40, FRG1DP, KB-226F1.4, RP1-273G13.1, CETN3,
CACFD1, SLC25A6P2, GRID1, SERPINB5, HNRNPH1, IGF2BP2, CTC-359D24.3, TNKS, NYNRIN, RNF157, HNRNPH3, LZTFL1, ALDOC, GPRASP3, COX19, RPL7L1, RP11-514P8.7, WDR19, ABBA01000934.1, MAGI2, PREPL, YES1, PAK6, FAM168B, CILK1,
KLHL23, UBFD1, SLC39A10, RBBP4P3, ZNRF3, FAM184B, ARMH4, SMC3, SERBP1, SAFB, AC129778.2, MARCHF4, HNRNPA1P67, FUBP3, RBBP5, KIRREL1, HNRNPA2B1, NALF1, RPS2P4, NFYB, CCDC181, EPHA8, RBM24, LGR4, RABGAP1,
USP47, RSF1, CLASP1, OBI1, SLC6A15, RPL29P25, METTL14, KANSL2, ZNF300, VTA1, YLPM1, YAP1, BMPR1A, SKA2, SH3BGRL2, RPL7P24, GJC1, ILDR2, GABRB3, GPS2P1, RPRD1A, EN2, CDC42BPA, RNF180, CC2D2A
